Transcription factor: Brd4 (bromodomain containing 4)
Species: Mus musculus
Database: TransmiR v3, literature

Activated microRNAs (1):
- mmu-mir-146a: Bone marrow derived macrophages, ChIP; PMID 33630975
